Organism: Drosophila melanogaster
Source: Alliance of Genome Resources disease annotations
Evidence codes: IEA electronic annotation

Associated genes (4):
- 14-3-3epsilon (14-3-3epsilon): implicated via orthology, IEA based on Ywhae (Mmu)
- Dph1 (Diphthamide biosynthesis 1): implicated via orthology, IEA based on Dph1 (Mmu)
- Lis-1 (Lissencephaly-1): implicated via orthology, IEA based on Pafah1b1 (Mmu)
- Mnt (Mnt): implicated via orthology, IEA based on Mnt (Mmu)

Disease: Miller-Dieker lissencephaly syndrome
A syndrome characterized by classical lissencephaly and distinct facial features and has material basis in submicroscopic deletions of 17p13.3, including the LIS1 gene.
Identifier: DOID:0060469
Synonyms: chromosome 17p13.3 deletion syndrome; MDCR; MDLS; MDS; MDS chromosome 17p13.3 deletion syndrome; Miller-Dieker lissencephaly
Parent terms: is a lissencephaly; is a autosomal dominant disease; is a chromosomal deletion syndrome
